# Abnormal vagina morphology

Organism: Homo sapiens
Source: DisGeNET, all sources
Class: Finding

Score 0.1 to 0.3 (12):
- COL7A1 (collagen type VII alpha 1 chain)
- PAX6 (paired box 6)
- WT1 (WT1 transcription factor)
- TRAF3IP2 (TRAF3 interacting protein 2)
- IL17RA (interleukin 17 receptor A)
- DHH (desert hedgehog signaling molecule)
- WNT4 (Wnt family member 4)
- CLEC7A (C-type lectin domain containing 7A)
- IL17RC (interleukin 17 receptor C)
- IL17F (interleukin 17F)
- UBR1 (ubiquitin protein ligase E3 component n-recognin 1)
- HYLS1 (HYLS1 centriolar and ciliogenesis associated)

UMLS: C1856023
